GO term: interleukin-17 receptor activity
Species: Sus scrofa
Database: Gene Ontology annotations
Description: Combining with any member of the interleukin-17 family of cytokines and transmitting the signal from one side of the membrane to the other to initiate a change in cell activity.
Identifier: GO:0030368
Synonyms: IL-17 receptor activity; IL-17R
Parent terms: is a cytokine receptor activity
Child terms with annotated genes: interleukin-27 receptor activity (2)
Aspect: molecular function
Evidence codes: IBA biological aspect of ancestor; IEA electronic annotation

Genes annotated directly: enables, IEA; IBA (4):
IL17RA, IL17RB, IL17RD, IL17REL

Further genes annotated to more specific terms (2):
IL6ST IL27RA
